Phenotype: increased CD103-positive CD11b-low dendritic cell number
Species: Mus musculus
Database: Mouse Genome Informatics, Mammalian Phenotype annotations of single-gene genotypes
Description: increase in the number of CD11b-low dendritic cells expressing CD103, a marker of tissue residency
Identifier: MP:0013654
Parent terms: is a increased dendritic cell number; is a abnormal CD103-positive CD11b-low dendritic cell number

Genes whose perturbation gives this phenotype (4):
- Arpc1b (actin related protein 2/3 complex, subunit 1B): Arpc1b<tm1a(EUCOMM)Wtsi>/Arpc1b<tm1a(EUCOMM)Wtsi>
- Bach2 (BTB and CNC homology, basic leucine zipper transcription factor 2): Bach2<tm1a(EUCOMM)Wtsi>/Bach2<tm1a(EUCOMM)Wtsi>
- Cxcr2 (C-X-C motif chemokine receptor 2): Cxcr2<tm1a(EUCOMM)Wtsi>/Cxcr2<tm1a(EUCOMM)Wtsi>
- Ighg2c (immunoglobulin heavy constant gamma 2C): Ighg2c<em1Wliu>/Ighg2c<em1Wliu> PMID:35133976
